negative regulation of translational frameshifting
Bos taurus, Gene Ontology annotations

Any process that stops, prevents or reduces the frequency, rate or extent of translational frameshifting.

Identifier: GO:2001125
Parent terms: is a negative regulation of translational elongation; is a regulation of translational frameshifting
Regulates: negatively regulates translational frameshifting
Aspect: biological process
Evidence codes: IBA biological aspect of ancestor; IEA electronic annotation; ISS sequence or structural similarity

Genes annotated directly (2):
- RACK1 (receptor for activated C kinase 1): involved in, IBA
- SHFL (shiftless antiviral inhibitor of ribosomal frameshifting): involved in, ISS; IEA
